Organism: Homo sapiens
Source: Enrichr library TISSUES Experimental 2025
Set type: genes or proteins expressed in a tissue or cell type
Resource: https://tissues.jensenlab.org/Search

Genes (1735):
NDUFA13, RAB30, GIMAP2, LIFR, ROCK2, CT83, CA2, EME1, PIF1, CDKN1C, FKBP14, IMMP2L, IDH3A, CCKAR, MORN1, ADAMTS4, SPIN2A, PSMC5, KRI1, UGGT2, WWP2, RP9, GSTK1, CPNE2, CORO1C,
PHF12, RBM39, RPL35, IFT27, ACSL4, RBL2, PIDD1, CACYBP, PNPLA6, HTR1E, UQCRC1, ZNF280A, MED16, RNF43, ATP6V1E1, RNF8, MFAP3, BUB1B-PAK6, TMED9, PDK4, GPR75-ASB3, NHLRC2, EMX1, LMBRD2, CACNB4,
NMNAT2, EFNA5, NCSTN, H1-4, HDGF, OVOL1, KANK4, DDX54, GTF2I, CCT3, THRAP3, ANKRD11, QDPR, DCLK1, SART3, HIF1AN, PYCR1, FARSB, SLC19A1, ERLIN2, FAM9A, ERH, HNRNPAB, GLT6D1, TMEM205,
LMAN1, DYNLRB2, SLC38A7, NIFK, NDUFA8, A4GALT, GMFG, FUT4, PGAP3, PDE12, COX7B, TECPR2, MAP6, SH2D7, YIPF7, DNAH10, NAE1, OLA1, INO80E, BCAS3, GLI2, ATP8B1, XRCC6, EIF3CL, ITM2B,
WDR37, CYP2W1, OTUD1, NLRP1, ARL13A, KDM4A, PCDHB12, TNRC6A, ZNF512, H3C13, MANF, MECR, KLHDC8B, CAPN1, USP30, ATG16L2, CALU, HYLS1, CDK15, SSBP1, COG4, MAK16, H2AC19, ARGLU1, UBXN7,
PLEKHG5, PSMD14, DGAT2, GNPTAB, RAD51B, ZNF608, GTF2E1, BRF2, ALK, TULP4, IFT22, AGMO, PCSK4, SLC35H1, GADD45G, LYPD6, KLHL25, IRAK1, LSM11, MICU1, HOMER1, RPL9, EDF1, ZBTB44, MYEF2,
PEX10, PNPLA8, FUS, RMDN3, ZSCAN2, MRPL40, IL13, KAT5, YPEL1, NEK7, FAM13A, FARSA, CCDC51, ELAVL1, HDGFL3, MPZL1, SMYD3, ZSCAN20, PNMA8B, PRKRA, HTR1D, PIK3C2A, ALLC, GFOD1, DUSP10,
UBAC1, SCARF1, SVOPL, USP6NL, ZSCAN30, MSRB3, CATSPERQ, SALL2, PES1, TSPAN32, PPIG, CPXM1, METTL13, RPL23, CUL3, PPP2CB, ABCA2, H1-0, OXCT1, BUD31, ARHGDIB, H1-8, MRPL41, ZBTB49, CRABP1,
ANKRD30A, LACTB2, SENP1, SLX9, MAP3K19, SNX19, DNAJC2, ITIH5, RPRD1A, RPL13A, NANP, SLC20A2, ZNF544, HDAC2, DOHH, SUN2, ATP5PO, MED4, LSM7, CSTF1, FZD9, AOX1, ZBTB20, SLC22A17, REP15,
ARHGEF17, MORN4, GLTP, OCRL, H2AC6, PLCXD1, SURF6, SOWAHC, FAM174A, IRF3, MFSD11, PRDX1, CEP72, SNAI1, GAS7, UTS2B, MTA2, ZNF844, ZNF189, PPP2R1A, RAP1A, RPL7, COL23A1, BICRAL, TMED10,
GATA4, PACSIN1, TMIE, PPP1R13L, ADO, DOCK7, SLC18B1, KIAA0753, TSR3, PSMD13, SLC5A9, YPEL4, ZSCAN29, PSMD2, SNX33, TKT, LARP4, EPDR1, RAB22A, CAMLG, AGO2, SOD1, NUP155, KIAA0586, TRIM68,
COPS5, DDC, DDX52, PHF14, LBX1, UGT8, RCOR3, PPP3R2, MPG, CCNL2, COX6B1, EFCAB14, URB1, PRDX2, TAOK1, PLA2G2A, PLCL2, NUP50, CCDC175, RIPPLY3, CALHM3, NR5A2, SON, CHTOP, SLC39A14,
ADGRG7, NDUFA5, ZNF445, CPSF7, ABCG5, NQO1, GINS4, SLC6A20, PEAK3, DENND2B, MARCHF10, CCDC47, RBM44, COLEC12, RRP1B, MACROD1, ZNF396, PLCB1, BMAL2, RCCD1, GJD4, CES5A, ZNF75D, MCU, GBA1,
ADAM9, KTN1, TMED4, KHDRBS1, ADAMTS10, BICC1, RPL30, OR4C3, ALOX5, FAM3C, ICOSLG, BARHL1, TIGD6, SLITRK5, BDH2, SPIN2B, ZNF559, KHDRBS2, SEPTIN2, SPHKAP, IARS1, IFFO2, DBH, LRRC8B, S100A1,
TDG, HNRNPD, SCGB2B2, LYRM7, KCNIP4, TRIM35, ILKAP, SET, NCOA1, CRY1, WWC2, QRICH1, CAPN6, SGTA, FXR1, APOL2, ALKBH4, KCNJ2, SMN2, SLC29A2, PRPF31, TMEM35B, HPS1, NUDT1, THOC1,
H1-2, PSMD4, SMCR8, SPDL1, SLC36A4, TEK, PDS5B, ZNF3, PPP2CA, XK, CLEC1B, FLOT2, PCGF3, FUT8, CDKN1B, AURKA, FIG4, ARPC5L, SHTN1, ADGRG5, HOMER2, ZC2HC1A, CORO2B, DEPDC7, COQ4,
DDX23, WASHC2A, NCEH1, SLBP, BUD13, NHP2, FES, PTF1A, KANK1, PDE3B, TLK1, ANO10, AKAP8, MYBBP1A, TOMM20, RAD23B, EIF4A3, HNRNPK, PPIB, HMGB1, YPEL2, CLDN15, ZRANB3, H3-5, PLA2G4C,
ZKSCAN2, GPAT4, PADI2, TUFT1, ARF1, CARD14, CBLL2, AKAP5, PALB2, ALDH1L2, NEURL1B, SORT1, RFC3, PRMT5, SFXN3, PUSL1, SCN1A, MAP7, PPIE, TGOLN2, ERLEC1, SUPT3H, TAF15, AMH, TSFM,
ZSCAN16, DENND1A, UBTF, CDK9, SF3B2, RAB5A, ZNF207, FST, NHEJ1, SH2B3, CES2, NUCB1, SS18L1, SRP54, PIGQ, EEF1D, SLC2A13, UBFD1, AGBL2, CMTM2, DRC7, BIRC7, H2AC7, LMNA, PNPLA7,
PPP1R8, WDR18, TSNAXIP1, SENP6, MYO19, BLOC1S6, MSRB1, DCUN1D5, SEC61B, NOL8, SRSF6, PLCG2, GATAD2B, SAFB, ZNF711, PPP2R3C, ADGRG3, HNRNPU, ACO2, RNF122, RRAGC, HNRNPA2B1, LIPE, CABP5, CHCHD6,
ATP5PF, HEXIM1, MCMDC2, BSX, CRADD, RGS6, TMEM87A, MT3, TRPM1, PLSCR4, NDUFB4, AKT2, CAMKV, RPS25, PNMA8A, RPL3, ECE1, ENPP4, ACTL8, RTP5, ZC3H18, ACOT7, SLC25A38, NDUFB5, NAALAD2,
SH2D3A, NSMF, GPATCH2, CKAP5, GCC2, RASL11A, COG7, SMTNL2, RTN3, GJC3, ITFG1, OBI1, EFNA4, THOP1, BYSL, UTP11, PRKX, STC2, S100A13, GPR161, FAM78B, UBQLN2, DCTN3, SMAD2, PURG,
WNT7B, HAUS8, ZNF18, NONO, AP2M1, NIPSNAP2, RAP1GDS1, NSG2, NMNAT1, HMG20A, DLG5, FXR2, NAA60, CDK19, ETV5, H3C7, HMGN3, OXR1, ERP29, MLLT1, CAPRIN2, MAGEA11, RAD21, CBX5, H2AC12,
H2AC21, ABCB9, APBA1, TET1, NPC1, LRRC46, COLGALT2, SPRYD3, TMEM127, TRPV4, POLR1D, PARPBP, SPSB1, LMBRD1, PCNT, ATP6V1H, PLXNB3, LMO2, TNFRSF11A, TMEM161A, CNPY3, RBBP7, CAMK1D, EDIL3, GJA10,
NPM1, MRPL50, FAT1, ARHGAP10, SRSF1, GPR150, OR4K15, MZF1, VAV1, SAMM50, PRICKLE3, ATP5F1D, TENM1, SLC10A4, ZBTB11, AIFM3, SLC35F6, INHBA, NTRK2, MARCHF2, UQCRC2, KCNQ2, KIF1A, NDUFV2, GLO1,
GPC4, MORF4L2, ZNF800, OBP2A, SUGP2, LIN7C, MSX2, XKR9, MEF2D, CHORDC1, RPA3, CCAR2, RPS21, MEOX1, SPIDR, EIF3K, SMARCA4, TMEM229B, ZNF783, TRPC1, RFESD, RNF121, THRSP, TSHZ1, CTSD,
HS3ST1, SOCS2, TCTN1, RPL10L, RBFOX1, TRPM6, MPHOSPH8, GM2A, CETN3, RBM4B, RGS7, SPATS2L, RPS20, GPAT3, MRPL45, SCAF8, GMDS, STARD3, USP42, CPSF2, SAMD15, L3MBTL2, RHOBTB1, FMNL2, TTC13,
GLYATL3, P3H2, PSME3, MTG2, SRP72, RNF144A, SNORC, DHCR7, XRCC4, PEX19, CCDC102A, COPS3, SLC25A11, HHIP, ARSD, ABAT, CHD4, COMMD8, SLC1A2, B3GAT3, MTA1, ZSWIM5, PRMT8, PRMT1, GPR19,
THOC2, NUP93, FANCE, CEND1, GPRASP1, RPS3, ILF2, SF3A3, AMDHD1, HSPA5, RBM34, SCRN3, RPL28, FRMD4A, CCT7, TCF25, CES3, KAT6B, AKAP1, STX2, LYSMD4, SEMA4G, TFDP2, ZNF282, RPS17,
ABCG4, CDS2, MDH2, PRKAG2, FAR2, ZNF687, PMEPA1, CDCA7, PPFIBP2, MED31, PTPN13, SLC39A9, SRSF11, STARD10, ITGAM, FKBP3, PFDN1, MDM2, ZMPSTE24, SYT6, CCDC42, PHF5A, CENPU, CANX, PNKP,
LIN28A, COX18, PLAC9, EXOC7, ALDH5A1, EVI5, FGFR3, DNAJB11, COLEC10, FAM50A, DPYSL2, NBEA, ZHX3, GOT2, OR52E2, SLC25A17, CISD2, SLC25A12, SWSAP1, RHOD, HSP90B1, PRKAR2B, SMOC1, PSMD8, SFTPA2,
PPIL2, MRPL16, TLR9, NUP133, MLF2, P4HTM, OMG, UTP4, QSOX2, TNK1, PRDM2, ADGRF4, SCARB2, TSHZ3, PDZD8, EPG5, SLC8A1, IL36R, CCDC40, GNL3L, VPS29, PIAS1, HLX, NFXL1, CBX1,
COX6C, TAF5, NOL11, BAHCC1, BDNF, ZKSCAN1, URM1, ABCA9, EMC2, HNRNPA3, SLC30A9, YTHDC1, TMC3, SFT2D1, SYNCRIP, CSRNP3, MAPT, COPZ1, ZDHHC8, PLPPR5, H2AC11, RPL36, PSMC6, EIF2S2, ZNF507,
CDK17, PSAT1, FAM193B, TMEM192, MBTPS2, CNOT4, GRM5, SKOR1, SMPD1, LRRC9, DCTN2, STK26, PEBP1, TBK1, JSRP1, KASH5, MAPRE3, DNAJB5, BICRA, PRG2, CS, DDX27, EXO5, GNB1L, GFAP,
SAMD4B, DHX9, ZFYVE26, SLC25A22, NTHL1, KRT71, KIAA1191, TMED2, FAM227A, MARCKS, TOPORS, TOP2B, SNRNP40, EYA2, CHCHD3, UQCRFS1, AKT1S1, ADAMTS20, DPPA2, RPS7, ZCCHC12, CSNK2A2, ANTKMT, ZSCAN22, DHRS3,
DBNDD2, EVC2, SYNJ2, NDUFB11, RHOB, ACVR2A, EFCAB10, NLRP2, SMARCD1, COX4I1, LRRC43, PFKM, MS4A12, TXNDC16, ASPH, WAC, PCDHB11, SLF2, RER1, RPS6KB2, FCHO2, CDC37, TCEAL7, ST3GAL2, NGDN,
SRSF9, TM9SF2, HOOK3, TMEM31, NCKAP1, MSMP, PEX5, RPF1, ORAI3, DTX1, CADPS2, DACT1, ALG8, CSNK1D, ZNF81, NLRP12, OAS2, CD200, ZNF623, HACD3, KAZALD1, FURIN, OAT, UPF1, BLVRA,
PXYLP1, SPTY2D1, SFXN1, LRPPRC, CRY2, EPS8, FXN, ACAD9, RBM45, WDR48, ZNF423, RPL27, WBP4, LEKR1, CKS2, RPSA, SAMD14, EFTUD2, HSPA9, LMNB1, SFSWAP, GABRA4, SPOUT1, GOLGA3, BLM,
CHERP, BIRC2, TM9SF3, NDUFB6, GALNT15, MT1H, SUGP1, EML2, EXOG, POTEC, RPL14, KLHL36, MAP1B, AIMP2, FAM117B, DYNLT2B, AGAP3, PAFAH1B1, TMEM234, HMGCR, PITPNC1, ARB2A, ARID5B, ARNT2, ENDOD1,
CC2D1A, PNMA1, FGFR1OP2, WASF1, RSL24D1, RBM28, SSC5D, GDF6, MKKS, FBRSL1, CBLL1, PLSCR5, TOMM22, SPZ1, PQBP1, TMEM9, ENDOG, PIP4P2, FKBP15, RAB7A, PLPP4, IP6K2, CCNG1, ACBD3, LHX1,
PTPN12, CLIP2, AFF4, ZFR, HASPIN, MAP3K4, SPECC1, FAM81A, ZNF660, NDUFS4, ZNF80, HCRT, ANAPC5, PHF2, TANC2, MYEOV, CDC25C, SWI5, DNAJB6, LKAAEAR1, CPT1C, PTPRJ, ZNF593, MX1, NIPAL3,
ACIN1, NAA35, RANGAP1, LYPD1, UTS2, HNRNPL, DRD1, TXNDC8, PLEKHG4, RCAN1, NDRG1, RBM5, LCT, MRTO4, CA13, ABHD2, IRS4, RGS3, MORC2, VAPB, MAPK4, GLYR1, PDCD2, PSPC1, PI4K2B,
GLRX, MTCH1, ADNP2, NOP53, AGL, RNF41, UBTD2, TENT4A, KIN, LRRC73, H3-4, DEK, NDUFA3, ADCY4, IFNB1, AAAS, ZNF280C, RPL5, RPS14, LARP7, PIK3R3, ADAMTS18, PCDHA4, CPNE6, MCHR1,
CCDC124, ASDURF, KARS1, SERBP1, BCAP29, GFI1, SH3TC1, STX8, EEF1E1, RBMXL1, ZIC1, YWHAZ, CELF5, ZKSCAN8, PTDSS1, PER3, PLXNB2, ALKBH5, EPC2, KIAA0319, RUVBL2, CKMT1B, OAZ3, RTRAF, RBM10,
GLG1, SMARCC2, TNPO1, ACOT4, BATF2, RAB12, SH3BGRL2, FGD6, FHIP1B, BEX3, SVIL, AQP11, SRSF4, HNRNPF, RRP15, SKP1, CECR2, WASHC5, H2AC14, LPCAT1, ENAH, ALAS1, ACVRL1, RHPN2, LNPK,
WIPF3, PREB, NLGN1, BCLAF3, FOXA3, DNAJC13, GJA1, ROMO1, PRDM8, FOXD3, ETV4, UBA3, POTEB3, HPCA, ANKRD6, MRAP2, TRMT61B, SPARCL1, C1GALT1, ZFHX4, NDUFS3, CLCN6, ATP5PD, TARDBP, PDZD9,
AATF, DDAH1, ZMYM2, USP20, ZSCAN18, GVQW3, EDA, GSK3B, KMT5C, FAM131A, GPR137B, PCNX3, RPS16, EMC3, EVI2B, ATP2A2, DNM1L, ENY2, GRK3, LRRCC1, HSPBP1, GCNT7, UGGT1, SOAT1, ALDH6A1,
GCDH, ELAVL2, ST8SIA6, APBB1IP, USP9X, P4HB, CAPRIN1, CYB5B, MRE11, OLFM2, PTPN11, FANK1, MROH9, OR2D3, ORC3, CCSAP, SHC2, FCRL3, HS2ST1, CCDC69, RTN4, HS6ST2, TTC33, SMARCAD1, EIF5A2,
ZC3H4, UTP3, BEX5, DENND2C, TMEM196, KPNB1, NUP62CL, MAGEH1, PLIN3, CEP350, H2AC1, PIGL, LAMTOR5, UNG, NPTXR, GPR61, IGFLR1, CATSPERG, QKI, SSBP2, C1GALT1C1, ASRGL1, KCNJ12, COX5B, MBD5,
CBR1, PFKP, KANSL1, PHB1, PTGS1, ATP5F1A, DPYSL4, APMAP, EMSY, KCNJ6, TMEM74, EIF2S1, RBMX2, MSX1, ZMYM3, VAMP4, EPHA1, SCN9A, SPNS1, ERCC3, CWC22, VCP, ADNP, CCDC88C, KDM4E,
NDUFAB1, PCCB, GOSR1, CELF1, PLA2G4D, ALDOC, PECR, PELP1, NCOA5, PEG3, PPP1R37, EPHB2, FA2H, PDE8A, GPRASP2, CLN5, EFCAB6, TET2, PSKH1, MMADHC, GABRG3, RAVER2, AGPAT4, MAPRE2, MIURF,
PSME4, IGF2BP3, ZNF233, SRGN, TSLIG3B, TPT1, ILF3, GTF2F1, VWA2, MRPS22, SSMEM1, B3GLCT, STEAP2, DPY19L3, RRAGA, GAR1, ZNF579, SLC41A1, ARFRP1, YPEL3, MPEG1, LRRC61, LTB4R2, EMC4, RYR3,
EPS15L1, GHDC, OAZ1, MATCAP2, LOC100288966, H2AX, FFAR4, ZNF540, MXRA8, MCTP2, JDP2, GET1, RPL26, PCIF1, LIPN, FAM180A, DSCC1, UBR3, BMAL1, CALHM6, TMBIM6, SND1, FUBP1, TRIO, WIZ,
PPP4R3A, GTF2E2, TPI1, TIMM50, FBXW8, PLEKHA2, ELAVL3, BPNT2, DDX46, UQCRB, ZNF346, ZDHHC23, NUMA1, CLEC3A, OCIAD1, IL1RAPL1, CORO1A, BASP1, APLP2, TBC1D13, SETD1A, TGFA, ZNF518B, SUPT16H, ATP6AP2,
ANKRD31, TOP1MT, PSMC3, AKR7A2, ANGPTL1, SGO1, ABI1, MACROH2A1, GMFB, RPS3A, CNTF, ATRIP, NAT10, FAM53B, PTPN2, TAFA2, HIPK2, CPSF6, EWSR1, KIF6, TBX3, MAP3K8, PTRH2, UTP18, ZNF132,
KLKB1, FUNDC1, NLGN3, NUDC, GAP43, LUC7L2, TRIM23, KSR1, H3-3B, CARTPT, CRACDL, SLC25A27, ANKRD33B, NFE2L2, NDUFA12, EN1, NOP56, KDM3B, MICALL1, CITED2, SSTR3, SOX4, H2AC25, GARS1, SF3A1,
PRPF19, NOP58, NPM3, LRPAP1, RNASE11, KLHL20, ASTL, H2AP, PRDM5, STX16, BCLAF1, KRT37, ACTL6A, TMEM94, ANKRD12, DRAP1, SPRYD7, BPIFB6, NDUFA2, PCDHB7, LDLRAP1, FBH1, CDT1, AKAP7, KLF3,
CLIC4, CALML3, MORC3, SEC23IP, DBNDD1, HDGFL2, SAYSD1, ATP7A, ANKLE1, SLC41A3, IRS1, NRGN, DDX53, CTSV, ESF1, ADCK5, STK33, NOP2, PSMC2, RAMAC, SLC27A3, U2SURP, SETDB2, KIAA0232, SF3B1,
ANAPC7, FLT3, PXK, EP400, ASCL1, TAS1R1, RTL4, RRAGB, TRA2B, PPM1G, FMR1, WDR35, RPS28, CHI3L2, ZFYVE19, STARD3NL, NDUFS6, CCAR1, FAT4, TBL3, APP, SHISAL1, TRIM33, MYB, ATL1,
AP3B2, CLYBL, KIF23, MRPL1, UBA2, CDKN2D, WDR4, CMAS, TSPAN3, UCHL1, CRELD2, ITGA7, SORBS2, CNIH1, COIL, ATP6V1B2, ZBTB10, RPAP1, SOX10, EFNA2, FHIP2B, H2AC20, ZNF683, CACNG1, IPO4,
SLC4A9, RAET1E, TMEM35A, SKIC8, KCTD10, NEUROG2, CELF2, HTATSF1, ZNF599, UBLCP1, RSRC2, U2AF1L4, ZNF614, HNRNPC, PAK1IP1, CCNC, SLC27A1, RNPS1, PCED1A, ZNF682, MDM4, IL18R1, APOBEC3A_B, MYD88, TPPP,
SF3B3, RSL1D1, ARFGEF2, GIMAP1-GIMAP5, FBXO46, SCG3, EXOSC2, IDH3B, JADE3, NDUFA9, RNF115, DAAM1, DERL1, CCNT2, IFT20, PPP1R14A, MCCC1, STAU2, PCDH18, ACAA1, OTOP1, TNFSF18, PRPF4, LNPEP, STK17A,
TMEM47, MB21D2, USP12, AKAP8L, TMEM184C, RBM8A, CCDC159, RPL19, CDC25A, SMARCA2, ALYREF, TPP2, TRIML1, CRELD1, IGDCC4, ZFC3H1, ADI1, NPSR1, SF3B6, CEP41, RCAN2, POLRMT, PPP3CB, FKBP8, DDB1,
FAM186A, PDCD11, SPX, ACBD6, MAP1LC3A, IL12RB2, RPL18, GNPTG, MSI2, ELAC2, ARMC10, GET4, STRIP2, CCDC185, NFYB, THUMPD2, EIF4A2, ANXA2R, BMF, MEPCE, TMEM231, ABL2, TRIM2, TCEA3, ABLIM3,
CARS1, SLC26A4, UTP6, GARIN6, HECW1, HELZ, HNRNPM, SESN2, NEDD1, DNAJC1, SMARCE1, PRKACG, KANK2, NR3C2, TXLNA, PPP4R1, SIAH1, CNNM4, MRPL52, MARCHF6, EID2, COX5A, LRRC59, RDH14, SNCB,
OR2K2, CSTF2, KDM7A, ZEB1, TRAP1, FAABTP, RFX5, FTL, NT5C, ABCD3, LDLRAD4, IFI6, SLC25A13, OSCP1, CDYL, ARL3, MT1A, ZNF146, CACNA1A, ANO7, ABR, TRABD, OPALIN, DCP1B, POTEH,
B4GALNT1, LRRC70, DLC1, ARPC3, CTSF, POTEG, LRRC75B, ADAM17, LIPT2, ZNF169, GTF2H1, GOLGB1, FNDC3B, FNDC1, ATP5MG, PRC1, DNASE1L3, CCNDBP1, ATP5ME, KPNA6, CREB1, DOK1, CPE, ZDHHC17, G3BP2,
PHLDA2, ABCA10, SPAG5, TBL1XR1, USP46, KCNQ3, GPD2, NAXE, RBFOX2, UNC50, ATXN1, GLYCTK, LAPTM4B, AFAP1L1, SMAGP, XRN2, TIMM29, TRMT2A, PARP12, ALDH4A1, COPS7B, CRH, NNT, SNRNP48, CIAO1,
IGFBP6, MRTFB, SDCCAG8, KCNIP3, TOPBP1, THBS3, ANP32A, RUNDC3A, ACSBG1, NECAB1, AIMP1, GOLIM4, NAPB, NDUFS5, ITCH, SYNE1, ESR2, TBL1X, KPNA3, ELAVL4, P2RX1, ARPC5, PPT1, CAPNS1, SNRPG,
DRC9, ORC4, TMEM181, PMFBP1, RALYL, AP1G1, ASIC2, RBM19, CEP76, PAICS

Gene list: HIPPOCAMPUS
